Congenital herpes simplex
Homo sapiens, Enrichr library Rare Diseases AutoRIF Gene Lists

Set type: genes associated with a disease
Resource: https://amp.pharm.mssm.edu/geneshot/

Genes (52):
ABO, ABR, ADA, ADAMTS13, AFP, AGA, AHR, ANG, ASB11, BAD, C5, CAD, CD4, CFP, COL4A1, COL4A2, CRP, DOCK8, DOLK, DR1, EPO, FGR, GALC, GAN, GSR,
HAX1, HLA-A, HLA-B, HMOX1, ITCH, KY, L1CAM, LTA, MYC, NAPB, NUCLEOLIN, PDF, PIP, PML, POLE, POR, PRNT, RIDA, SCD, SLC4A11, SNRNP35, SNRPF, SNRPN, SRC, SRI,
TNF, TOX
